VECURONIUM BROMIDE
Homo sapiens, DSigDB

Evidence: PubChem bioassay activity

Targets (2):
- ESR1 (estrogen receptor 1): Potency 33.4915 uM
- SLC5A7 (solute carrier family 5 member 7)
